Organism: Homo sapiens
Source: DGIdb

Targets (4):
- CD3G (CD3 gamma subunit of T-cell receptor complex): TTD
- HLA-A (major histocompatibility complex, class I, A): PharmGKB
- PMEL (premelanosome protein): binder; ChEMBL, TTD
- TRBV20OR9-2 (T cell receptor beta variable 20/OR9-2 (non-functional)): TTD

Compound: TEBENTAFUSP
